# hematopoietic stem cell

Organism: Homo sapiens
Source: Harmonizome dataset TISSUES Experimental Tissue Protein Expression Evidence Scores
Set type: tissue
Association: protein-tissue associations by integrating evidence from experimental studies
Measurement: association by data aggregation

A blood cell progenitor or mother cell representing a slightly later stage than the blast cell; it has the capacity for both replication and differentiation, and has pluripotentiality, giving rise to precursors of various different blood cell lines, such as the proerythrocyte and myeloblast, which cannot self-replicate and must differentiate into more mature daughter cells. (BRENDA Tissue and Enzyme Source Ontology, BTO_0000725)

Genes (262):
DDI1, NRIP1, MACF1, AHNAK, MYH9, DYNC1H1, CLTC, NHERF4, NUMA1, TMSB4XP8, TMSB4X, VCL, FLNA, NCF1, EEA1, ATP5F1A, EIF3E, LTA4H, PTPRC, GPI, ATP5PB, ARHGDIB, EEF2, ARPC2, SMC3,
MNDA, EIF3L, ANXA1, ANXA5, TALDO1, TKT, SRP14, PGAM1, HLA-DPB1, SH3BGRL3, MYL6, GABARAP, RHOA, RPLP2, FGL2, IER2, RBFOX2, RPL30, COTL1, NUP210L, RPL37, C1orf35, RPLP1, RPL27A, LGALS1,
PFDN5, KIF23, RPS3A, S100A4, EIF1, S100A8, S100A9, CD74, RPL39, CEBPD, TGFBI, MYD88, GRN, TSC22D3, RPL32, RPL34, LGALS3, CAP1, PGAM4, SPTAN1, SELL, RPS27A, GPX1, LAMTOR1, CST3,
NFKBIA, RPL10A, TRIR, FAU, A2M, SLC25A6, USP48, RPS6, TYROBP, TPT1, DUSP1, SRGN, RPL23, RPL27, RPL24, RPL28, RPS8, RPS9, TSPO, PLEKHA7, SAT1, RPS11, RPS13, RPL36A, RPS7,
TMA7, LAPTM5, RPL41, RPS15A, CD14, JUND, RPS16, RPS15, RPS14, RPL19, RPL11, RPL17, RPL14, HLA-DRA, SGK1, CD48, VIM, RPS18, RPS19, JUNB, CLIC1, RPL5, RPL4, RPL6, RPL9,
RPL8, OAZ1, SNX32, COX6A1, DIAPH1, RPS29, RPS28, ITM2B, KLF2, NOP53, TXNIP, PSAP, B2M, CEBPB, CSTA, PLBD1, S100A12, S100A10, S100A11, FTH1, RACK1, RPS21, RPS23, NCOA4, YBX1,
IFI30, RGS2, ACTN1, SPATA17, HLA-DMB, RPL18A, RPL17P9, BTG1, CALM2, UBA52, CTSS, LYZ, RPS25, RPS24, HCK, ANP32B, EFHD2, FOS, RPL37A, DOCK2, PDAP1, RSF1, ITGB2, CFH, H3-5,
UBB, FCN1, UBC, PFN1, CHCHD2P9, TMSB10, DDX5, PRAM1, TOMM7, EIF3F, EIF3A, ALDH2, CMTM6, BRI3, H3-3A, LONP1, DDAH2, ZFP36, EEF1B2, ATP5F1E, ATP6V0D1, HK1, VCP, UBR4, SPTB,
FGB, GPD2, TPP2, UGGT2, GTF2H4, UGGT1, STIP1, HSP90AA1, NBEAL2, DCTN1, MYO18A, COPA, FGA, HSP90B1, ALB, ENPP1, P4HB, ACLY, PDIA4, EHD1, CCT3, ARHGAP45, WDR1, SPTBN4, UNC13D,
IRF7, PSPC1, SPTBN2, SPTA1, VWF, WDFY3, MMRN1, NBEAL1, WDR44, PYGL, WNT8B, ANK1, F5, UBE2O, CASS4, SYTL4, UTRN, CNGB1, VPS13A, LRRC57, DAAM2, PIEZO2, TAF1B, ZNF559, DAAM1,
CCDC181, CFAP36, YARS1, LTF, ZSCAN12, KIF16B, CREM, PYGB, CREB1, NEXN, TMC1, SLC12A1
